# Megacystis-Microcolon-Intestinal Hypoperistalsis Syndrome 3

Organism: Homo sapiens
Source: Rat Genome Database disease ontology annotations
Evidence codes: IAGP association of genotype and phenotype

A rare congenital defect of visceral smooth muscle, primarily affecting females who present at birth with functional obstruction of the intestine, microcolon, dilation of the bladder, and secondary hydronephrosis. Caused by mutation in the LMOD1 gene on chromosome 1q32. (OMIM)

Genes annotated directly (1):
- LMOD1 (leiomodin 1): IAGP from OMIM; IAGP from ClinVar PMID:25741868; IAGP from ClinVar PMID:28292896

Identifier: DOID:9003331
Synonyms: MMIHS3
Parent terms: is a megacystis-microcolon-intestinal hypoperistalsis syndrome
